Organism: Gallus gallus
Source: miEAA, miRBase Seed family mature

microRNAs (3):
- gga-miR-1701
- gga-miR-29b-1-5p
- gga-miR-29b-2-5p

microRNA set: GCUGGUU
